# Deglutition Disorders

Organism: Homo sapiens
Source: Comparative Toxicogenomics Database

Marker or mechanism genes (4):
- TSEN54 (tRNA splicing endonuclease subunit 54): PMID 18711368
- MEGF10 (multiple EGF like domains 10): PMID 22101682
- TSEN2 (tRNA splicing endonuclease subunit 2): PMID 18711368
- TSEN34 (tRNA splicing endonuclease subunit 34): PMID 18711368

Identifier: MESH:D003680
